# INTERSTITIAL CELL

Organism: Homo sapiens
Source: Enrichr library TISSUES Curated 2025
Set type: genes or proteins expressed in a tissue or cell type
Resource: https://tissues.jensenlab.org/Search

Genes (193):
PRDX2, SEPTIN5, AKR1B1, UQCRC1, LOC102724023, MPST, SELENBP1, PA2G4, HSPA8, CKB, DDAH1, ACTL6B, PSMD14, LOC112694756, HSPA5, ERP29, PRDX4, CCT5, VDAC2, TUBB2A, FUBP1, ECH1, PRPS1L1, OXCT1, STMN1,
HSPA4, PSMA1, HNRNPA2B1, NDUFS1, YWHAE, HNRNPH3, DPYSL2, PDXP, HNRNPK, PHB1, HNRNPL, GLYAT, ARL3, MAP1B, AKR7A2, ALDH2, HSP90AA1, ATP6V1E1, CAPZA2, HBG1, TUBA1B, TUBA1C, AHSG, HSPA1B, P4HB,
RACK1, PGLS, DPYSL5, FABP7, ACTG1, TMOD2, CNRIP1, TARDBP, ACTR1A, GAPDH, TRIM26, YWHAZ, CCT3, TMOD3, GATD3, PGAM4, ESD, GRID1, TCP1, CZIB, CCT7, TAGLN3, PRDX5, PDIA3, UBA1,
TUBB, LMNB1, IDH3A, VIM, CALR, CCT6A, TXN2, GPD2, UBE2N, CDC42, CCT2, CALM2, SEPTIN2, PCBP1, PRDX3, EIF3I, TF, SOAT2, PSMC3, DSTN, PSMB3, SYNCRIP, PGK1, DYNC1I2, PEBP1,
CRYM, ENO2, H2BC14, TUBB2B, AASDHPPT, GDI1, RAN, UBE2D2, PITPNA, POTEF, GSTM2, PAFAH1B2, RPSA, NME1, TOMM40, LGALS1, PSMA7, RUVBL1, NAGK, UQCRC2, PRSS58, ACTR3, PCMT1, PSMB2, GSTP1,
SRFBP1, HNRNPH1, TXNL1, TUBA1A, HBG2, PPP2R1A, ARPC2, EIF4A3, HSPA1A, UCHL1, PPA1, ENO1, FBF1, NDUFS3, LDLR, ATIC, HNRNPA3, INA, ECHS1, ACADM, ACO2, PKM, PARK7, HNRNPC, ATP5F1B,
TUFM, PRDX1, IMMT, DDAH2, STIP1, TUBB3, TIMM50, GANAB, EIF5AL1, CALM1, VPS72, PSMB6, EEF2, CBX1, HSPA9, PSMC2, COTL1, TPI1, ACTR1B, SEPTIN11, FSCN1, CBX3, IDH1, SERPINA1, ITPA,
TTR, GRB2, CALM3, YWHAG, VDAC1, ATP5F1A, PPIA, NDUFAB1, WDR1, CRMP1, DPYSL3, PSMA2, APOA1, BLVRB, HSPD1, CAPZB, ARHGDIA, TPM4
